# abnormal mating behavior

Organism: Drosophila melanogaster
Source: FlyBase phenotype annotations (phenotypic class, or the anatomical structure affected)
Aspect: phenotypic class

Phenotype that is any abnormality in mating behavior (GO:0007617). 'mating behavior' is defined as: 'The behavioral interactions between organisms for the purpose of mating, or sexual reproduction resulting in the formation of zygotes.'

Genes whose perturbation gives this phenotype (35):
- CG33120 (uncharacterized protein): CG33120<MB07596> PMID:39489492
- fbl (fumble): fbl<1> (dominant) PMID:39489492
- speck (speck): speck<lo> PMID:39489492
- Nup54 (Nucleoporin 54kD): Nup54<QB62> (female, conditional) PMID:34666772
- CrzR (Corazonin receptor): CrzR<MB00838> PMID:39489492
- Tdc2 (Tyrosine decarboxylase 2): Tdc2<RO54> (female limited) PMID:24631243
- CG1544 (uncharacterized protein): Oadh<MB04693> PMID:39489492
- CG11200 (uncharacterized protein): Ppdh<d02302> (dominant) PMID:39489492
- CG10026 (uncharacterized protein): mcw<d02517> (recessive) PMID:39489492
- CG3036 (uncharacterized protein): CG3036<EY00382> PMID:39489492
- spin (spinster): spin<EY08566> PMID:39489492
- Cyp4d21 (Cytochrome P450 4d21): Cyp4d21<MB11663> (recessive) PMID:39489492
- Pri (Prickly): Pri<1> (dominant) PMID:39489492
- IBIN (Induced by Infection): IbinA<1> (conditional) PMID:33907186
- Pisd (Phosphatidylserine decarboxylase): Pisd<EY03559> PMID:39489492
- SP (Sex Peptide): SP<0> (mated female limited) PMID:24089336; SP<0> PMID:24991958; SP<g.Yp1.hs> (virgin female limited) PMID:24089336; 1 more
- dnc (dunce): Pde4<M14R1>
- CAP (CAP): CAP<49e> PMID:39489492
- Crys (Crystallin): Crys<MI07191> PMID:39489492
- Ir52a (Ionotropic receptor 52a): Ir52a<5> (female) PMID:31112532; Ir52a<3> (female) PMID:31112532; Ir52a<2> (female) PMID:31112532; 3 more
- CG12560 (uncharacterized protein): CG12560<MB11224> PMID:39489492
- ppk23 (pickpocket 23): ppk23<c03836> (male) PMID:22438833; ppk23<Δ> (male) PMID:22438833
- wdp (windpipe): wdp<A391> PMID:39489492
- para (paralytic): para<Shu> (adult stage, male) PMID:27844061
- Cyp6a20 (Cytochrome P450 6a20): Cyp6a20<e02611> (recessive) PMID:39489492
- dve (defective proventriculus): dve<E181> (female) PMID:22427829
- for (foraging): for<s> PMID:40627675; for<R> PMID:40627675
- CG31075 (uncharacterized protein): CG31075<G7020> PMID:39489492
- Pkg21D (Protein kinase, cGMP-dependent at 21D): Pkg21D<MB04805> PMID:39489492
- Desat1 (Desaturase 1): Desat1<1573-1> (male limited) PMID:22140564
- RYa-R (RYamide receptor): RYa-R<MB09874> PMID:39489492
- Hexo1 (Hexosaminidase 1): Hexo1<e00001> PMID:39489492
- ninaB (neither inactivation nor afterpotential B): ninaB<1> (conditional) PMID:33907186; ninaB<1> PMID:33907186
- hec (hector): hec<f06077> (male limited) PMID:22140564; hec<f04274> (male limited) PMID:22140564
- Tbh (Tyramine beta hydroxylase): Tbh<nM18> (female limited) PMID:24631243

Further genes annotated to more specific terms (145):
btv NLaz Poxn Tk fipi nonA sesB Dsk gb DopEcR Obp56i w hypoC Pdf nAChRbeta1 70 slo Or88a fez CNT1 lush CG33158 g Or47b fne
Pka-C3 pros pain dlg1 nan nemy orb2 homer wake Blos1 amn CrebB NPF mlt disco Ugt36E1 otu CG1113 shakA Moe tut don-giovanni Alh Tab2 mle
CheB42a lncRNA:flam aay Gr39a Ir84a robo1 mil acd(2)5G23 tra2 tra Adar ppk29 CG12316 Sxl acd(2)5N30 fru ap ss ple iav e fsf c601 c625 Sh
Camta N CASK kis Orco Mpe Fmr1 per Or67d Gr68a rsd slgB CG4045 ninaE Ance-3 aos ari-1 Nlg2 188y Hr39 lov ato qtc LIMK1 egh
Dysb NPFR dare corto Nrg mbl orb2::Mmus\Cpeb2 Rac2 CCKLR-17D3 dsx y acd(2)5L3 crl Syn Csp nAChRalpha1 tko EcR 106y tipE Ptth 233y-a Ccn Gr32a park
GluClalpha TyrR ppk25 ort Oamb prt lncRNA:sphinx 146y dsf mld Dop1R1 psi2 cac tim mGluR Gr33a cyc ix acd(2)5M8 tilB

Identifier: FBcv:0000721
Synonyms: mating behavior defective
Parent terms: is a abnormal behavior; is a abnormal mating
Child terms with annotated genes: abnormal courtship behavior (134); abnormal mating rhythm (6); abnormal copulation (13); increased rate of mating behavior (1); decreased rate of mating behavior (10)
